Highly expressed in B cell germinal center
Rattus norvegicus, miEAA, Cellular miRNAome Highly expressed mature

microRNAs (11):
- rno-miR-142-5p
- rno-miR-191a-5p
- rno-miR-486
- rno-miR-16-5p
- rno-miR-21-5p
- rno-miR-28-3p
- rno-let-7c-5p
- rno-miR-148a-3p
- rno-miR-181a-5p
- rno-miR-92a-3p
- rno-let-7f-5p
